GO term: carbon-carbon lyase activity
Species: Dictyostelium discoideum
Database: Gene Ontology annotations
Description: Catalysis of the cleavage of C-C bonds by other means than by hydrolysis or oxidation, or conversely adding a group to a double bond.
Identifier: GO:0016830
Parent terms: is a lyase activity
Child terms with annotated genes: carboxy-lyase activity (25); aldehyde-lyase activity (6); oxo-acid-lyase activity (3); GTP 3',8'-cyclase activity (1)
Aspect: molecular function
Evidence codes: IEA electronic annotation; ISS sequence or structural similarity

Genes annotated directly (1):
- DDB_G0292402 (hypothetical protein): enables, ISS

Genes annotated directly: enables, IEA (9):
DDB_G0270726 DDB_G0283721 DDB_G0283723 ddcA ddcB gadA gadB sglA sglB

Further genes annotated to more specific terms (28):
hemE, hmgL, odc, DDB_G0282903, DDB_G0289551, DDB_G0270028, mvd, fahd1, ppcdc, DDB_G0282337, DDB_G0273017, amd1, pyr56, fol1, DDB_G0290089, coq4, DDB_G0271904, DDB_G0290857, fba, acmsd, pckA, DDB_G0276503, DDB_G0287723, DDB_G0292748, mocs1,
malA, purC/E, DDB_G0290557
